# brassinosteroid biosynthetic process (GO:0016132)

Organism: Mus musculus
Source: miEAA, GO Annotations indirect mature

microRNAs (2):
- mmu-miR-26a-5p
- mmu-miR-34b-5p
